Organism: Homo sapiens
Source: miEAA, GO Annotations indirect mature

microRNAs (2):
- hsa-miR-218-5p
- hsa-miR-34a-5p

microRNA set: lncRNA binding (GO:0106222)
